Atlantibacter hermannii: curated Gene Ontology annotations
Source: UniProt-GOA
Evidence codes: ISS sequence or structural similarity

NAD binding (molecular function, GO:0051287)
- gap (Glyceraldehyde-3-phosphate dehydrogenase): enables, ISS

glyceraldehyde-3-phosphate dehydrogenase (NAD+) (phosphorylating) activity (molecular function, GO:0004365)
- gap: enables, ISS

cell outer membrane (cellular component, GO:0009279)
- ompA (Outer membrane protein A): located in, ISS
